# AT1G19000 (part 2 of 4)

Organism: Arabidopsis thaliana
Source: AGRIS AtRegNet

DAP-seq targets, PMID 27203113, continued:
AT2G38590, BHLH92, AT3G43302, RHA2B, ARF11, AT5G27860, AT4G23470, AT1G06645, AT5G06400, GlcNAc1pUT1, AT3G62080, ZWI, AT4G14720, RD22, AT3G58300, GRF2, AT1G10682, AT3G11740, PRA1.C, AT2G12325, BBX27, AT1G02870, AT2G13840, ABCC2, AT3G46840,
WRKY13, AT4G22580, AT2G22210, GRF11, SWP, AT3G60700, UBP21, CYP71B27, ATG2, AT1G78830, AT4G11860, PHP, AT4G34450, TRXF2, AT3G20270, NUA, AT2G18560, AT5G16640, AT2G25480, SPY, LOJ, AT4G30940, AT5G35120, AT5G25425, EDS1,
MEE51, AT5G55040, TCL2, AT1G43665, AT3G19895, AT1G48095, AT3G20980, AT1G01760, GT13, MIR396b, FOLK, AT1G08592, AT1G51400, AT4G04360, AT1G57650, AT3G07310, AT5G65305, PLDBETA1, CYP708A2, AT2G14550, AT4G16630, AT4G06609, AT4G38932, JR1, NRT1.8,
AT5G05140, AT4G35510, AT1G47465, KASI, NAC3, AT3G06962, MYB4, AT2G16930, AT1G32030, AT2G24550, CLV3, EHD1, AT1G28540, AT4G19160, AT5G39250, AT1G63560, SIP3, AT5G19570, NFS1, HGL1, ATL8, AT1G05960, NAP5, GF14 PHI, AT4G08655,
AT4G05070, PP2-B12, AT5G45428, AT5G35810, AT3G47920, SCPL9, AT1G37045, AT5G67410, AT5G27920, AT5G34870, BGLU29, THY-1, AT3G49610, TOPP6, AT5G48780, AT2G20250, IGMT2, AT1G50410, AT1G30757, FLN1, DDB1B, ABCB4, AT1G05030, CYP71B8, LOV1,
AT3G25130, AT5G19190, AT4G17740, ATML1, CHB3, LIL3:1, AT1G27565, BUG22, NAC076, HK5, AT4G15545, AT1G42960, AT3G15770, AT1G57600, AT2G19390, AT5G13475, AT5G15140, AT4G15980, AT5G43830, AT4G03370, AT1G74545, AT1G17970, OBE2, AT3G07850, AT4G37620,
CAT2, XW6, AT5G44260, AT3G54780, AT5G55830, BGLU43, CRN, SCRL21, LCR22, GORK, AT2G28710, AT5G48560, AT4G37210, AT4G28550, AT3G02330, TIC110, AT4G14360, AT4G01270, LCR5, CSLB03, EXO70D2, AT2G10589, ERD4, AT5G60190, AT1G30350,
AT2G33205, CHLI1, APS1, BXL1, AT5G10990, AT2G44120, FBA4, AT1G39511, AT5G65660, AT2G14095, ABCB19, AT2G30115, AT5G16500, AT1G15290, AT2G25380, AT1G43330, KCS11, AT3G49400, AT2G15020, AT3G30716, AT1G20300, CSLC6, YSL5, AT3G42570, AT5G24155,
RE2, MIR861, PUT2, AT2G19700, ARO4, AT3G11470, AT1G36490, AT3G57350, PLDDELTA, CUL4, AT1G14345, ACX3, AT1G35790, AT1G69630, AT3G30147, TERT, CB5-A, NAC067, PUP3, AT3G06330, AT3G33133, AT1G05670, RPA32B, CPZ, OFP15,
AT2G39000, AT2G43610, AT4G17680, GSR2, TGA9, AT1G26320, AT2G40004, AT5G25752, PAP27, AT2G24834, AT1G52990, ATR, AT5G54350, AT4G08340, PERK12, AT3G15530, AT3G27883, CBL, AT3G42256, AT3G54823, AT2G44175, AT2G45540, PAS1, AT4G32265, ALG3,
CYP51G2, AT5G07215, AT1G75530, AT2G13431, AT3G52260, AT3G17110, CKL13, AT4G04460, AT1G37050, AT4G06623, PAP1, AT3G11720, AT3G47100, AT5G43196, AT2G09838, AT4G11940, AT5G01470, AT1G76230, AT4G30050, AT1G67920, AT1G54280, GEX2, EDA36, AT3G43060, AT2G21360,
HIP1, AT5G35940, AT4G06617, AT1G66810, AT5G54830, AT5G28250, AT1G72270, AT3G44800, ZAC, AT3G05975, CPK22, DGAT3, AT1G78530, LFY, AT5G28491, DRM1, GSTU28, AT4G32930, AT4G06525, PnsB5, AT1G77910, AT5G30721, AT3G30230, AT1G14205, PYK10,
J8, AT1G35612, AT3G49980, AT3G58640, AT3G12880, AT1G10538, AT5G27850, emb1997, KCO6, AT5G27895, AT5G50110, AT3G18300, AT3G12040, RAPTOR1, ALDH2B7, AT5G34860, CYS2, AT2G36325, AT1G36570, AT3G11964, AT5G41300, LON2, GDPD3, AT3G23970, AT5G26320,
AT1G35663, AT4G18340, AT5G56040, AT2G11460, AT3G52500, ACA.l, HCF173, AT1G80960, RCK, AT2G43740, AT5G21030, AT4G03816, AT5G37520, AT3G57340, AT1G18191, AT5G07980, PDCB5, ADF1, MEE69, AT3G45570, AT4G04680, NST-K1, AT3G27470, AT1G01240, AT5G28600,
AT3G03990, CHX17, AT1G63295, AT2G36261, AT5G45220, AT4G07516, AT2G12345, AT2G05500, AT2G26800, GolS2, AT4G14500, AT5G31999, AT5G28550, SNAP33, HERK1, AT3G07115, CLH2, AT1G63860, AT2G35360, AT5G50340, LCR38, AT2G10921, AT3G05675, ARABIDILLO-2, AT4G15050,
AT5G48630, HMT-1, AT4G19580, AT1G33760, AT2G24130, AT3G53270, MYB86, AT5G65260, AT3G48745, CRK3, AT5G25840, ASG3, AT3G30813, AT4G23460, AT2G41170, AT1G77885, AT3G60328, AT2G04400, AT2G36560, AT2G18900, EME1A, TTG1, AT1G43040, AT1G51320, AT1G58020,
AT5G22180, MIR774a, AT5G12880, KCS5, AT4G21902, AT5G19970, AT4G19440, STP14, AT3G42600, AT4G28200, ARV1, ZF14, AT3G17260, AT1G63540, AT3G45790, AT1G43820, AT5G21060, MBD6, AT3G25630, AT2G16015, AT3G50040, AT2G06095, mtACP2, CLE10, AT1G77122,
LHCB6, CYP71B3, AT3G29195, GLN1;4, AT3G07580, QUL2, AT1G42377, AT5G50315, AT3G06640, AT1G26520, TLL1, ACDO1, AT2G06822, RBL, VEL1, TH7, AT5G14580, AT2G13090, AT1G45030, AT4G06537, AT2G41905, AT3G45540, AT2G30020, DAA1, AT1G52720,
AT1G53360, TPS7, AT5G01849, AT2G07788, AT3G57470, AT1G49500, AT2G04190, SDG37, AT5G58720, AT4G38120, NF-YA2, AT3G11690, AT5G25290, ADF3, AT1G14570, AT2G01818, AT4G21880, PMM, ANT1, AT5G62770, AT3G59730, UGT85A1, AT3G25790, AT5G28930, AT2G01330,
AT4G03800, AT4G01000, OZF1, AT1G11410, FSD3, AT5G05210, AT4G25670, AT4G06491, AT2G30620, AT2G28130, AT3G11920, AT5G27790, AT3G31317, AT3G07620, AT5G28860, AT4G17150, AT5G21910, HLS1, AT3G23180, AT1G76720, AT4G14970, UVR8, AT1G56380, AT5G32925, AT2G22610,
AT1G37120, AT1G70860, AT5G16720, PRP40B, AT1G56675, AT1G75550, LCR35, AT1G08180, AT4G28290, AT4G25300, AT3G42780, BGAL10, FAR1, AT1G69450, EML1, AT2G36980, AT1G36060, AT5G63490, SUS1, AT3G53950, AT2G14796, AT1G70110, AT5G01480, TUB1, GPX6,
AT1G77525, AT3G19920, XTH3, PUM5, AT1G33810, AT3G04010, NPR1, SECE1, AT4G05240, AT2G10800, AT5G22730, AT5G27700, AT4G06566, AT3G06600, CNGC16, AT3G30370, RSH3, AT1G14640, AT5G22990, AT2G32820, IQD19, AT3G28770, RBK2, CAT1, AT2G47320,
AT4G19820, AT1G60900, CKX2, CYP716A2, AT5G03370, AT5G47740, ATVPS33, AT5G62750, AT1G43150, LAC1, UGT72E2, AT5G64130, MYB25, MAKR6, HEB2, IMPA-2, HDT4, AT1G71900, OVA6, AT2G06285, AT4G17350, PAP85, AT1G69060, AT1G54450, NFXL2,
AT1G48280, AT2G17050, AT3G29150, AT2G04070, NHD1, AT1G35365, AT4G24430, AT4G06548, AT1G54355, MYB10, AT3G19910, AT3G45410, AT2G29590, AT5G41670, MIR169k, AT1G36660, PDF2.1, GATB, FMA, AT5G13430, ARFA1D, SS1, AT5G54365, AT1G79090, AT2G28990,
IREG2, NADP-ME4, RP1, AT2G27228, PTAC6, FIB2, AGL20, SCO1, AT3G24640, MEKK1, NRAMP3, AT3G20700, AT5G53490, AT5G65650, XEG113, PARG2, LCR4, AT2G32450, MIR865, AT4G21605, PP2A-1, AT1G06370, AT1G65585, EMB3105, AT5G49870,
AT3G15450, GGR, AT4G31136, AT1G66210, ARP2, AT1G18060, AT3G30710, AT1G32280, CLE7, AT1G29020, AT2G10205, NF-YC3, AT3G56360, AT3G49630, AT5G42092, AT3G59190, AT2G19270, AT3G16120, AT2G42920, CYP709B3, AT5G25310, UBC17, AT5G18940, CPK28, NAMT1,
SCRL3, AT3G43980, AT5G20160, AT2G11740, CRB, AT2G05635, MTR4, CR88, AT3G29520, AT4G06752, AT2G22760, AT3G49490, AGL95, AT4G09530, AT2G20362, AT4G29750, AT4G29480, CKX7, AT1G47980, AT1G14230, AT5G42220, BGLU5, AT3G62070, CYP71B21, CYP81F2,
AT5G10290, IVD, MTHFR1, AT3G04750, AT5G64341, CA1, AT5G57460, AT2G11450, AT1G26740, AT2G06280, AT1G17147, NAC023, GA2OX4, AT2G09820, AT3G19035, scpl6, AT4G05502, AT4G35980, PLA2-BETA, SNRK2.10, AT3G28830, AT4G24090, AT4G15430, AT4G34290, AT5G01590,
AT1G32360, AT1G53560, AT4G25020, NHL12, RLK902, GA2OX6, AGL19, FBD1, AT1G79990, 3xHMG-box1, AT4G32820, AT5G54620, AT5G13090, AT1G49740, AT1G65845, AT1G05136, BRC1, AT1G48625, EMB2654, AT1G02380, AT2G36240, AT5G31412, AT1G58245, AT4G01090, AT2G43640,
YUC5, AT4G30760, CYP735A2, AT1G15590, AT5G37381, AT5G49120, AT2G38800, AT5G56400, AT2G07310, AT4G04880, AT4G33960, AT3G16180, AT2G27060, AT5G04860, AT5G06660, AT3G29220, AT1G36350, HDG3, AT1G44760, AT5G42660, U4.2, AT5G38590, AT1G54550, AT3G19370, AT3G42430,
PARP2, ABCG19, AT3G51750, SMO1-1, AT2G04305, AT3G43540, AT3G51325, AT3G42626, AT5G35560, AT4G15970, AT5G30495, AT5G35460, LECRKA4.2, CID6, COR47, AT1G56418, AT1G75140, AT3G29340, AT1G25360, ETC2, AT4G10650, AT1G21010, AT5G60070, AT3G51090, AT2G05190,
AT1G18700, AT2G44200, AT3G24190, AT3G01430, AT3G42450, AT3G20530, HDA15, AT2G01680, AT3G15395, AT5G50050, AT4G08868, AT2G17110, AT5G02000, AT4G08098, AT3G45380, AT2G37830, AT2G25015, AT2G21235, MYB115, AT1G26160, AT3G20557, NSH3, WRKY21, AT5G57770, APT4,
SOB3, AT2G11320, CYCA3;4, CYP71B32, ABCC7, CYP51G1, AT1G79570, TXND9, AT5G60250, AT3G23700, LHCA4, AT1G20210, AT3G61825, AT1G64840, AT5G64400, PSBQ-2, AT3G47510, AT2G02440, AT3G19010, CDC20.2, AT5G65370, MAP65-1, AT4G27100, AT1G48580, BSK1,
AT5G63190, LARP6c, AT1G44075, AT1G61300, AT1G03910, VFB2, iqd2, emb1211, AT1G62510, ERD10, WAV2, BASS2, TDF1, AT1G63810, AT1G74440, AT5G14910, CPK31, AT2G31345, AT1G43502, AT1G55410, CHR42, RBOH F, Hsp89.1, AT3G25750, AT5G35116,
AT2G17115, PPC1, AT5G06930, PUR4, LPPepsilon1, AT5G53380, PSBQA, AT2G23970, ACX1, AT4G22810, AT1G67270, AT5G66370, AT3G27230, EMB2770, AT5G39630, AT3G23310, AT1G72430, SADHU9-1, AT1G35770, PTAC5, KNU, AT1G13240, AT5G54540, MYB87, AT3G42115,
AT5G64342, AT1G25460, AT3G09990, AT5G48900, REF6, NRT1.1, AT3G27910, AT5G10570, AT5G04160, AT3G43863, NAP12, AT3G51250, AT5G12085, SCPL12, HOL2, RIE1, PM-ANT, GH9B18, AT1G33600, AT3G19515, Mfl1, AT3G12260, ALDH12A1, AT3G49220, CYP71,
AT4G27130, AT5G24040, AT3G60370, AT1G77750, AT2G02410, AT1G50630, AT3G13061, AT5G41960, IAMT1, AT1G30320, OCT4, AT1G52191, AT1G17850, AT1G80133, AT3G42054, AT3G62860, AT3G43420, SAMC2, AT4G11730, CARB, SYP131, XBAT34, AT5G05657, AT3G26890, AT1G78095,
HSL2, SNL4, AT3G11000, GRF3, AT3G18560, AT3G26490, AT3G30770, IAA19, AT3G54680, AT5G20600, AT3G21650, RS41, AT5G59940, TPL, AT1G80060, AT5G07810, AT1G16630, AT2G14190, RAP2.7, AT5G44600, AT3G43200, RAD52-2, AT4G06597, TMT2, AT2G28870,
PCL1, AT1G27070, AT4G01030, AT5G62560, AT2G10540, AT2G37220, AT3G15930, AT5G41980, AT4G07917, AT5G48040, AT4G20150, ADT2, AT4G26190, PDF1A, AT3G43128, ckl3, AT1G60670, AT1G48010, PIRL9, MIR319b, BT5, AT4G08230, AT5G60130, AT1G13630, AT4G33980,
AT5G07620, AT3G55080, AT2G11010, AT1G49790, AT4G18372, LBD41, AT3G59160, AT3G42645, AT3G44516, AT2G33430, BRU6, PAS2, HL, AT2G45090, AT3G30250, AT1G13635, NodGS, SBP2, AT1G68580, AT2G20650, AT1G54730, AT2G15017, GSTF2, DAF1, AT1G07985,
TRM10, AT3G28010, AT3G59670, AT4G11655, RBOHD, AT1G10585, RLP1, AT2G24545, AT3G60110, AT2G05801, RHD4, STT3A, AT4G10740, AT3G43654, STP4, AT4G03420, AT3G30213, EMB3111, ACLA-1, ROPGEF7, AT1G04684, AT1G24733, AT1G49180, AT2G22821, AT5G52790,
ROC3, AT3G18640, MOR1, CRK25, emb1579, AT2G48000, AT4G08022, AT5G03285, AT1G33250, AT2G34190, AT3G42179, AT3G30600, AT5G18260, AT1G32460, AT5G60800, SHY2, AT1G17960, AT5G39205, AT5G26350, SHA, AT5G46645, AT2G15510, CIPK13, TPX1, XRN3,
AT3G27321, PMT6, MGT9, CYP715A1, EIF3E, CRK28, AT3G28220, ERF73, APG5, NIT1, AT5G53330, AT5G18633, AT1G49010, AT3G22430, AT5G52980, FTSH11, AT1G14580, TIM10, PTR3, SSR16, GH9B17, BIP3, AT3G25480, AT2G20080, AT3G46920,
AT3G27965, CKB2, AT5G25790, EARLI1, AT1G29070, AT4G03115, AT5G28643, AGL38, AT2G10975, AT1G22510, AT2G25355, AT1G28080, AT5G38900, AT5G16960, AT5G46530, AT4G32680, ACC1, CSLD6, GUN1, AT4G16410, AT5G17970, AT2G07360, AT3G49601, AT4G05230, LSH5,
AT3G23650, AT1G52710, PYL10, AT3G44960, AT5G35470, PPH, AT3G42140, AT3G50300, AT5G19960, AT5G32470, AT4G22750, HSI2, AT3G42646, AT3G54270, AT3G30745, XTH33, WRKY30, AT4G12990, ATPMEPCRC, MYB19, ERF11, CRK29, AT3G47910, CLE4, AT5G24200,
AT1G34500, CHR17, eIFiso4G2, AT3G24518, AT1G79510, AT5G35580, AT5G12280, AT3G43025, NF-YC13, AT5G34854, AT3G53550, AT3G30821, AT3G12977, AT4G25940, AT3G29739, MYB3, AT1G76630, AT4G20220, AT5G50011, AT2G42780, MUTE, AT1G75460, AT5G49440, TBL41, AT1G43690,
AT4G08460, AT4G33865, SWEET1, ERD15, DELTA-VPE, ABCG39, AT1G44040, CYP71B2, AT5G23130, AT2G04060, EMB1270, AtRZ-1c, AT1G54460, AT5G49260, c-NAD-MDH1, AT3G12950, AT1G48210, RPI2, AT1G09260, ALPHA-SNAP1, AT2G33250, AT3G51238, SMP1, AT3G28295, AT3G23080,
EXL3, AT3G04270, AT3G42386, AT1G29790, MYB78, AT1G30016, AT3G19390, D2HGDH, FPS1, AT2G23890, NTF2A, AT5G44705, AT1G17520, AT1G12230, ACA2, AT5G29560, AT5G14920, ARF1, AT3G29185, AT2G40200, AT4G00305, AT5G35950, ArRABA1h, AT5G07760, AT1G70720,
AGL6, XYL1, AT2G40460, LACS2, NAI1, AT5G31821, BBX18, AT3G42900, AT3G42803, AT5G37380, AT2G23120, AT2G01740, RSH2, AT5G36100, AT1G44940, AT3G13226, MEE55, FUS5, AT4G10630, AT2G14692, GSL03, AT5G38370, AT5G02430, AT1G78740, RHD3,
AT5G43120, AT3G43684, POLA3, AT2G13116, AT4G03911, AT1G03280, AT5G02710, AT2G42140, AT1G70200, RABH1c, NAC048, AT4G36980, AT1G57710, AT2G34730, AT1G80610, AT4G25235, AT5G41612, EXPB3, MIR397a, AT1G09650, AT2G06875, AT3G11380, AT4G22214, AT5G66470, LURE1.1,
AT2G28750, GT-1, AT4G08347, AT4G21460, AT3G25610, AT1G62030, AT4G06639, AT2G16980, AT3G43623, AT5G12323, AT1G12530, AT1G21330, AT5G62440, TCP12, AT3G43546, AT4G27870, AT3G11120, SUC1, AT4G21745, AT5G45320, AT5G28495, AT5G44820, AT1G61840, AT2G14760, PRD1,
TBL22, AT3G54750, AT4G04960, GPAT1, AT5G16070, AT3G58940, AT3G09580, FTSH1, EMF1, AT5G55132, AT2G41231, AT3G61260, CSLB02, MYB93, TIFY8, AT5G16210, AT1G70820, HHP3, AT1G73390, AT1G49940, AT3G14981, AT3G33160, IAA16, AT3G07350, ATHM3,
ERF15, PnsL1, AT3G11405, AT4G26950, AT2G27650, AT1G05380, CAT3, WRKY22, APA1, AT4G08096, AT5G26730, DAG1, RH20, AT1G52342, AT5G58390, bZIP1, AT1G30845, AT1G26450, BCE2, AT5G57840, AT1G07135, VPS20.1, AT5G27370, AT1G49290, APS2,
PP2-A15, AT3G48210, AT4G36268, AT3G43175, CCT, LBD7, NF-YC7, PHO1;H1, ICU2, AT4G08830, CCH, LAC8, AT5G53440, AT3G27120, AT2G36835, AT5G13485, MAP18, AT3G46240, bZIP23, CYP724A1, FKBP15-1, MYB47, AT1G15680, TAR2, AT1G01490,
AT3G26020, ZCF37, AT1G51570, AT2G44060, AT5G37470, ATERDJ3B, AT1G75590, AT5G28894, EPF2, AT4G01210, ELO3, AT2G09187, LOG1, AT4G13495, AT3G61900, LCR10, AT5G57340, AT5G47445, SCC3, GRIK1, SCPL13, AT4G10290, CRF11, AT1G01080, TT4,
AT4G21770, AT1G41720, AT3G51110, AT4G01310, STM, AT4G21920, AT5G04680, SBE2.1, SAR2, PGGT-I, AT3G10610, AT5G38440, AT4G03728, AT4G35130, J3, AT5G15340, AT3G45446, AT4G38670, AT3G29260, UBP2, AT3G42316, AT3G03440, AT4G37900, AT3G33011, AT5G65480,
AT1G63850, AT3G59350, AT4G00070, AT5G47940, AT5G51812, AT2G28970, LAC14, PMT1, AT1G32375, PME61, RLT2, AT4G23030, AT5G03980, AT3G57958, AT1G66290, AT2G16140, AT1G70990, AT4G03580, ACT9, AT4G26060, AT5G53592, NPU, CPN60B, AT1G12810, CIB1,
AT4G11810, AT3G27950, AT5G54200, SERAT2;1, LEW3, AT3G10015, AT2G34020, AT4G08910, AT4G01335, AT5G20740, AT1G63770, AT1G66710, WRKY19, AT2G28320, AT4G15040, AT3G09100, AT1G36690, AT1G55660, TPPD, AT3G22970, INT1, AT4G04000, RALFL5, AT1G78010, AT3G28480,
ERF5, AT2G38870, AT3G13500, AS2, AT1G63105, LTPG2, AT4G22217, AT3G20930, CEN2, AT4G12530, AT1G21490, AT1G67910, CLE41, AT5G56830, AT5G14460, AT1G73570, AT5G63225, AT1G46336, AT2G19360, BGAL8, AT2G02600, AT4G13992, AT1G28350, AT1G76955, AT2G43220,
AtSec20, AT5G22090, AT2G13630, AT1G43781, AT2G29300, YLS7, SCPL27, AT2G14220, AT3G43583, AT5G34965, CTF18, AT1G35210, AT5G22280, AT3G45252, AT2G25330, GLX2-5, CUE1, AT1G08170, AT3G62930, ckl4, IAA1, AT1G74490, AT1G26800, AT1G05085, HB26,
AT2G28400, AT2G05700, AT3G18210, TET8, DEG7, AT5G64030, C4H, AT2G15900, CSP3, AT2G04865, UNE1, AT2G28220, AT3G53970, ATX2, AT5G63060, PHT3;3, TRFL2, AT4G31265, AT5G19480, AT2G11610, AT4G33740, AT2G34000, AT5G49530, AT5G07675, WAKL5,
AT1G23700, AT2G07300, AT4G22030, AT3G28700, AT5G55690, AT1G23074, MYB92, AT2G33160, AT1G65270, MEO, AT1G71000, NF-YC6, PHYC, AT1G20370, AT3G11420, AT4G08406, AT1G58643, AT1G13920, AT5G28524, AT2G29340, AT5G15280, AT1G73170, AT5G19130, AT5G28642, AT3G02250,
CPK13, AT3G62120, AT5G56050, AT5G50361, DYL1, AT3G31630, CCR3, AT5G12100, AT4G26540, AT1G54955, DML2, AT5G54215, AT5G46270, AT2G39782, AT4G12710, MYB40, FSD1, ATG8H, TMK1, AT3G20015, AT3G49060, AT4G31460, AT5G58160, BAG4, AT3G02555,
SEC1A, SEP4, AT4G14380, AT2G28720, EMB2279, AT1G61688, PPa6, MAM1, AT1G56700, BGLU45, AT5G44894, AT1G25240, PAL1, S1P, NEK2, AT1G74140, AT3G58900, OXS3, LBO1, AT5G25000, ALAAT2, AT2G30380, AT4G12790, AT4G24550, AT3G52640,
AT5G50310, TRM3, AT3G30570, AT3G13227, AT4G04255, AT1G09060, AT4G34730, SPR1, AT3G43726, ADT4, AT3G44175, AT5G25200, AT1G10820, ATHSRP54A, IWS1, APO1, UGE3, AT5G10560, CYCD2;1, QS, AT4G05095, AT5G49610, AT2G02840, AT5G63500, AT2G42900,
IQD28, HB24, AT2G36170, AGL39, AT4G11300, AT1G47930, AT1G04790, AT5G09445, RCY1, AT5G10800, AT3G52170, AT5G35416, AT4G03810, AT5G12960, AT4G31510, AT2G22420, AT5G43000, AT3G33112, NEDD1, DOT3, AT1G31270, AT1G07760, AT2G46300, AT2G05985, SHM3,
AT5G37478, AT1G08580, LTL1, AT1G12320, HXK3, AT1G64628, AT4G34770, AT5G02940, LRS1, SBT5.4, ADT5, AT3G58260, AT5G34844, XYP2, FUS3, AT5G26300, OXA1L, ABF3, AT1G55928, GPAT6, AT5G37070, AT3G63390, AT1G06515, AT1G30475, PPC2,
AT5G32616, AT3G15115, AT1G27285, AT5G23535, BLH2, AT2G35850, AT3G44080, AT4G06658, HB33, AT4G06583, NPSN13, AT2G26130, AT3G20280, PI-4KBETA1, AT4G31530, AT5G67390, AT5G36296, AT5G45276, AT2G02160, CRY2, AT2G01580, AT2G32795, AT5G52710, AT2G04910, UBP9,
HXK1, AT5G46780, PFK7, AT5G37175, ECR1, SNRNP-G, AT3G05810, AT5G44860, CKB1, GA20OX4, AT4G27250, AT5G39080, AT2G28605, AGL90, HB31, AT3G18955, STY8, AT4G04545, AT1G03740, AT4G06547, AT1G76405, AT1G24938, NAKR2, AT1G43777, AT4G11770,
LD, AT1G58265, AT5G66590, CRLK1, AT1G17030, RIC3, LACS3, AT3G61118, AT5G34852, AT1G43883, EMB3011, ROF1, AT3G02910, BFN1, AT5G19420, AT5G35405, TTL3, AT1G29740, AT1G70190, LCR44, AT2G16676, AT4G16970, AT2G12230, AT5G12910, AT1G42740,
UBC22, AT3G29830, AT5G53905, AT1G06560, ACR11, AT1G03560, LHCB4.2, UPS2, CYP94D1, LOG6, AT4G11385, AT4G15030, AT3G31908, AT5G42940, AT3G20150, AT1G62840, AT3G59250, AT1G36290, AT5G60930, GBF4, AT1G36225, AT5G04480, BGLU16, AT1G15560, CAK1AT,
AT1G01250, AT5G19050, TBL4, scpl44, AT1G74470, AT3G28705, AT4G13030, AT3G51400, AT5G28253, AT5G41755, AT1G63820, Lhca6, AT2G17410, AT2G41250, CLO4, AT5G58820, LST8-1, AT2G04900, ATRZ-1A, AT1G69080, AT2G15815, AT2G15590, AT4G24910, AT4G09012, AT5G14230,
AT1G48810, AT3G05640, AT1G64330, AT1G04380, AT3G31430, AT1G21150, TIL2, AT5G18490, AT3G59130, AT5G57860, AT2G22802, PP2-A12, AT1G29000, AT5G34839, NIA2, BRG2, AT3G09020, AT3G49320, eIF6A, AT2G33930, AT5G27820, AT2G11600, AT3G19360, AT1G47495, AT5G48440,
AT3G19530, AT1G54920, AT5G54580, AT3G46300, PGL34, AT5G44565, PBD1, AT5G48290, AT5G39240, AT2G26695, WRKY20, AT5G44286, AT5G47950, AT5G18200, CYCB3;1, AT5G63740, AT5G25360, AT3G55430, AT1G76740, AT2G23160, CB5-B, AT5G54530, AT2G31080, BBX28, AT5G27890,
RPL4, AT1G36360, BAG1, AT5G40920, AL1, BGLU8, LON1, AT5G15390, LACS1, AT4G33940, AT5G10200, RNR2A, AT5G46560, AT5G22480, PLS, AT4G10080, RDM4, HB-1, GATA5, AT5G16550, AT4G29440, SHOC1, DRB2, ATM2, AT5G08220,
AT2G37230, AT1G10385, PAA2, AT1G33480, AT1G10310, AT2G07750, PDE312, MYA1, AT4G08869, AT2G37585, AT4G09710, ABCB18, TLP2, AT4G06696, AT2G05820, AT5G49780, RAP74, FTRA2, DD18, AT5G24830, AT5G47090, AT3G58400, AT5G33410, CASP, AT3G48540,
AT5G53150, AT5G38212, AT3G14320, AT1G59835, BTI3, AT5G35331, GHS1, CYP706A7, MAP65-5, AT2G31730, CYP706A6, MTA, AT5G35935, ABCB23, MIR417, HHP2, HTR11, AT3G55960, AT1G22580, BZIP25, APE2, AT3G19400, AOP3, AT1G36510, HPL1,
AT5G35526, AT2G27720, AT4G03926, AT2G37900, AT3G28223, AT3G29772, SERK4, AT1G12100, UBQ14, TPS21, AT5G23280, AT1G23500, AT3G29774, AT1G21651, WRR4, AT2G48060, AT4G08333, AT3G12210, COPT6, CRR7, RNS1, AT3G30460, LIS, RFC3, RPF2,
STP6, AT1G51090, AT1G49310, AT5G42677, KINESIN-12B, AT1G22350, AT3G19235, AT2G10530, NdhM, AT1G11090, EMB2771, TBL8, AT3G42390, AT2G05290, AT1G51430, CLE1, AT5G02060, RL3, AT1G79245, AT1G67240, PSB27, AT5G51795, AT3G24490, PIN4, AT1G09900,
SIZ1, TAS3b, SAC3A, AT3G45248, SWEET17, AT4G07524, AT1G34640, MLO12, SADHU1-2, PG2, LCR59, AT2G42370, AT2G28960, BSK3, AT1G67190, AT4G32800, AT4G25210, AT3G54940, AT2G15520, AT1G73610, AT1G14330, AT5G52780, Tudor2, RD19, AT5G65570,
AT1G48460, AT1G52210, AT4G06488, CYP707A2, AT2G15540, AT3G11580, HMGB6, AGL18, AT3G54925, AT1G38140, AT1G12470, AT1G67700, CP5, AT3G28153, STL2P, AT2G29020, AT5G26700, NBS1, UGP1, TAS3, AT5G65910, AT3G06000, AT2G43850, ILL6, AT2G37470,
ATTPS6, HIT1, CID3, AT5G64170, YLMG1-2, AT1G63210, AT5G23903, AT1G69070, SADHU5-2, AT1G42300, AT2G10190, AT2G41760, AT3G26510, AT2G13280, FRO5, AT1G20691, AT3G21380, EMB1135, AT1G03103, AT1G26170, XXT3, AT3G58510, AT3G21170, AT1G56612, AT1G30340,
AT1G37405, MOM, AT4G10660, AT1G06170, AT5G50915, HEMA3, WRKY42, AT4G00600, SYN4, AT5G16300, AT2G04047, AT3G43220, AT1G35610, AT5G59130, AT1G62680, LRL3, ATG8E, AT1G19420, AT1G42924, ARAC5, AT5G08650, APG7, AT1G29770, AT1G08230, AT1G06630,
PLDALPHA2, RTFL21, CYP705A4, AT3G47836, AT1G64610, PETE1, AT1G56480, AT2G19120, AT1G60075, c-NAD-MDH2, AT1G49650, CAT6, AMSH1, AT5G58100, AT3G62630, AT2G16220, AT5G14940, AT2G13520, PFK5, AT3G32043, AT1G77932, PIP2A, AT3G58320, AT1G03590, AT5G51490,
AT1G61240, AT3G08990, UMAMIT41, AT4G23885, AT3G42970, UBC19, PPC3, ICK3, AT3G59180, AT3G31510, AT3G49440, PPCK1, AT2G27870, AT2G24693, AT5G10110, AT1G61470, PLAT3, AT2G21920, AT3G01660, AT4G13120, AT4G06614, AT4G03830, AT1G24967, AT5G61110, CPK29,
AT1G14270, PFA-DSP3, AT2G21580, AT1G65342, AT5G09795, GLP10, AT5G34835, OXS2, AT3G44262, AT2G16760, AT5G39861, THO2, ENODL20, AT5G35341, AT5G15700, ATL5, AT5G30942, AT1G63980, AR781, AMI1, AT5G41660, LQY1, AT4G02450, AT5G42490, AT1G62301,
AT5G47260, AT2G10110, TOPP4, AT2G28080, WNK10, RAP2.6, AT2G32550, AT1G80150, AT3G29720, AFO, AT1G77800, PBS1, AT1G53820, AT3G01345, AGL62, AT2G07170, AT2G15710, ABIL3, AT4G29970, DIS2, NRPD1A, AT4G26400, IBR3, AT3G30110, AT3G03880,
AT2G10600, AT1G32160, MYB2, AT5G23212, sks4, KAT5, AT1G06148, AT4G06487, AT5G35932, AT4G04293, AT3G29600, AT3G55070, CCT1, BETA-TIP, CCL, AT5G55510, DUR, AT2G37480, AT3G29153, CINV2, NPL41, PME3, AT5G23100, AT3G32912, SBT1.3,
POK, AT5G40460, AT1G24267, AT4G19112, AIRP2, LON3, AT1G21580, AT2G10670, AT2G45180, B ALPHA, APL4, AT1G34240, AGP30, AAP8, NMD3, NAC080, AT4G05400, AT2G14206, AT5G36905, RNEE/G, AT4G11800, PRA1.F1, AAE15, AT5G01860, EXP26,
IDH-IV, AT2G05030, SKIP1, ARF1A1C, AT5G23110, AT2G04440, AT4G07706, AT1G76240, LACS6, EMB1025, GATA23, AOC2, AT5G17560, AT3G61678, STS, AT3G53010, AT2G26160, AT2G24170, ADF2, ALA2, AT5G10040, AT5G38940, CHX26, AT2G29970, PNP-A,
AT3G06590, AT1G76250, AT3G50210, PPR2, AT2G40980, AT3G15160, TT10, HTA6, AT4G18425, CYTC-1, F2KP, PCFS4, HSP1, AIR1, AT3G44690, GDU4, REN1, CA2, AT5G44830, XIF, AT4G30040, AT5G65445, AT2G31130, AT4G36120, AT2G06906,
AT5G57960, TUB2, CYP71B20, CYP71B14, GSTU2, DNMT2, AT1G57840, AT5G39730, AT4G21300, MPK14, AT2G07000, KELP, AT3G54460, MRN1, AT3G58240, AT5G52880, AT5G35775, ALIS1, AT5G03900, CIA2, AT2G12170, RR22, AT3G09863, RHS6, AT5G24350,
AT5G42567, RIC10, EBS1, TRX5, CYP706A3, AT3G04560, SDG25, AT4G19460, AT1G78170, AT3G19610, AT3G11990, AT5G18470, AT1G38065, CSLA11, RAV2, AT3G45180, RSW3, AT3G44710, AT5G56890, AT4G14280, UBP6, AT1G42380, AT5G13260, AT5G32540, AT4G10300,
AT2G44735, SCL1, AT1G52696, RING, AT4G05073, AT1G20132, ABCG34, OPT7, AT1G13340, AT3G59230, AT3G46370, SLAH4, AT1G63530, MIR163, AT2G10910, AAO3, AT3G15534, TRM8, AT5G53140, AT5G04350, SULTR4;2, CB5-E, MTM2, AT2G28790, AT5G57625,
MYB9, AT2G29070, CYSC1, ERDL6, AT5G37940, AT1G10980, TIP2;2, ACS9, AT4G11180, ADF5, AT5G61540, AT5G53590, ARD3, WOX2, AT3G43750, AT5G35370, AT1G12120, EMB1030, AT1G23149, AT3G60961, AT3G11395, AT1G68250, MAPKKK16, AT1G29080, PLDP2,
ETFBETA, AT2G30766, HST, AT1G05990, CLC-E, XRCC2, AT3G54910, SYP112, AT1G20400, NRT1:2, AT1G62290, AT4G08345, AT3G17500, AT3G60850, AT4G10160, AT3G45110, AT4G00990, AT5G24570, AT5G34868, COBL11, AT4G12100, LNG2, STIPL1, PROPEP5, UBC20,
AT4G06660, AT1G24060, AT3G30727, AT3G29786, AT2G34230, TBL36, AT3G44325, AT5G66650, AT3G24670, AT1G10390, AT3G60150, PYRB, AT2G36810, AT1G67792, AT5G28672, AT1G11670, AT3G43350, XTH12, AT2G03505, AT3G01961, MSH6, AT2G37510, AT1G66220, AT1G11370, AT5G44690
